Organism: Rattus norvegicus
Source: Gene Ontology annotations
Aspect: molecular function
Evidence codes: IBA biological aspect of ancestor; IEA electronic annotation; ISO sequence orthology

Genes annotated directly (2):
- Eppk1 (epiplakin 1): enables, IBA; ISO
- Sack1h (scaffolding CK1 anchoring protein H): enables, IBA; IEA; ISO

Genes annotated directly: enables, ISO (4):
- Vim (vimentin)
- Krt14
- Flg (filaggrin)
- Sirt1 (sirtuin 1)

GO term: keratin filament binding
Binding to a keratin filament, an intermediate filament composed of acidic and basic keratins (types I and II), typically expressed in epithelial cells.
Identifier: GO:1990254
Parent terms: is a intermediate filament binding
